# hsa-miR-145-3p

Organism: Homo sapiens
Source: DIANA-TarBase v9

Targets supported by HITS-CLIP (615):
GPRIN3 CNKSR2 ACBD3 SLC30A1 SLC35A5 ENSG00000290149 TXNIP PAK5 MYH7 KNG1 AFF4 ARNT2 ATP6V1E1 ENSG00000268790 DNAJC1 DOCK5 PRRT2 SS18L1 GNAQ PI4KA PPP1R21 SENP7 RMP64 NPAS2 RUFY3
FHL1 ENSG00000256500 MRPS28 MGAT5B ADAM23 RICTOR SCAMP1 C1orf21 BAZ2B AMBP RABGAP1 DLG1 NELL1 LSAMP PIK3R4 IBTK OGT FN1 PCDH9 RGS14 CIB1 CSE1L CFLAR ACSL6 TRIM32
UGCG ELL2 VAMP7 ZNF786 AUTS2 ENSG00000272410 CLVS2 UNC5D RNASE1 EDC3 CNDP2 UBE2W PCBP2 PTPRG GMPS UROS ENSG00000266086 CCNL1 GUCY1A2 CD81 MPHOSPH9 PDE4DIP COL6A3 SMC4 ELOF1
CDYL PRKCE NETO1 CABLES1 NRAP PSMB5 GRM1 PDGFRB SEPTIN3 GGT7 SCFD2 EPHX1 TSPAN15 RRP9 SGSM1 SBNO1 VGLL3 ACTR3 RTCB PTPRZ1 TP53BP1 NKX6-2 KBTBD2 AMPH DPYSL3
FMC1-LUC7L2 SETD2 PIK3C2B GNPTAB ZNF362 SRP54 MYL7 CABYR GPAT3 PEAK1 THSD7A SHANK2 MYLK BCLAF1 TCF4 LSM14A TPST1 EPHA4 CSNK2A1 PLRG1 FAM120C TAPT1 LAMA2 ATR BTBD9
ARL8B BTAF1 RTN3 EIF3F HSPA4L SDHA DNAJC6 PJA2 MYO1B ZCRB1 XPO6 ATP11B WDR33 PDCD4 MTX2 ENSG00000276418 GTPBP10 HIGD2A EDRF1 COL5A2 UQCRQ HELZ KCNS2 SMIM7 TSC1
ENSG00000250349 DOCK9 PDK4 CRB2 ENSG00000289720 NEDD4L AGT C3 ITPR1 PREP ENSG00000288683 NFIA PEX26 PCMT1 ARL6IP5 GCLM KIAA0232 NCKAP1 DOCK1 RBBP5 RNF167 ENO2 SPATA6 TAF15 ESF1
HACD2 ENSG00000273167 ATP1A2 GPT2 PPP2R5A YES1 ZNF655 SRSF11 ADH6 MYL12B PNMA8C JAG1 RAI14 LNX1 PLXNA2 SNX10 GAD2 MLH3 UBR5 WDR11 SLC6A8 CCN2 MIER3 CELF2 HEY1
ETV5 ATP5PO ITGA6 ADAMTS9 IGFBP7 NDUFS1 TMEM117 MPRIP ENSG00000286192 ESRRG CSMD3 OSBPL8 NUP155 CEBPB CADM2 SMAD4 DENND4A EEF1A2 HAND2 SEMA5A OLFM1 VPS26A BICC1 FBXO44 HBP1
SCPEP1 POP4 NCOA4 MYL2 DIS3 KDM6A RNF168 CCDC18 KIF20B RETREG2 RER1 FRMD4A DOCK4 ERGIC2 ADGRL2 LAMB1 NCOR1 CAMTA1 REV3L CHTOP TATDN2 WDR7 UGGT2 TTN EFEMP1
MARVELD2 PPIP5K2 SYT7 AKAP9 INSM1 INO80D TULP4 USP14 MYL9 MAP3K2 GOLT1B CAMK1D SATB1 PHLDB1 TNIK TMEM181 CTNND2 TXNRD1 ROCK1 HIC2 RRN3 CRTC3 LIN7A RFX3 UBQLN4
APC ENSG00000289503 PIEZO2 AASDHPPT OXA1L TIAL1 STX17 MAPT PPM1L LAMP1 ABTB3 PPP6C DDX46 ADRA1B SEMA6D PCDHAC2 UNC79 USP34 XRCC6 BTBD3 ERGIC1 LRRC41 FGFR1OP2 SUN1 PDE3A
IPO7 SMAD2 C2CD5 PGAP1 TSPAN7 HIPK1 MBNL2 ZNF581 TANC2 KLF6 BRINP3 FBXO11 NCOA3 HECW2 DCUN1D4 PPME1 AAK1 OSBPL10 OXCT1 GPHN PABPC1 CCR9 ARID3B INA DNAAF9
CAPN3 CRADD ENSG00000258461 STON2 LRP1B CNTN1 ZBTB44 AFMID DRP2 C1GALT1C1 GTF2E2 PKD2 SECISBP2L COP1 NBEA RELA TMEM41B RPS6KA6 APPL2 TMEM259 BTG1 PI15 SSBP2 RIT2 TIAM2
MTCL2 IRAG1 BPNT1 GTF2IRD1 MAP2 MATR3 NEFM GMPR HECTD2 GOLM2 SPG11 HIBADH CELSR3 STK17A MPZL3 ABHD3 STMN2 CAMSAP2 SLIT2 ENSG00000249209 NKRF GHITM STAG1 ANKRD50 SLC35A3
CDIPT VPS50 RB1CC1 ENAH LAMC3 PHACTR2 PDCD10 ARL4A GNAI2 MYH11 AQP4 CSF1 SYNE1 JAKMIP2 GPR157 SMARCD2 ARL8A DIP2B CERT1 NECAP1 LTBP1 YTHDF2 NAP1L1 PDIA6 SEC22A
GFPT2 RELCH MAP7 HOMER1 CDC27 SFMBT2 NRXN1 SUCLA2 RORA CLTCL1 JAK2 RSKR NF1 GPRASP1 AC005726.1 CXXC5 APOOL GPM6B ENSG00000285991 MPDZ TOGARAM1 MAPK1 SCCPDH APPL1 KIAA0930
MTSS1 KLHL24 UGT8 ARHGAP33 FAT3 MAN1A2 TIPARP KIF13B CCDC158 AHCYL1 DDX55 WNK3 DRAXIN EIF4EBP1 PITPNB NFAT5 SRD5A1 RARB SORL1 INTU HNRNPUL2 YAP1 SLAIN1 SEMA3E SYPL1
SYN2 KCNN2 SLC15A3 FAM135A EPDR1 DMD KIAA1671 TNS3 GRIA4 KLHL9 CYFIP1 DPY19L4 G3BP2 PYROXD1 CDC34 CPEB2 EMC3 NEK9 NAV2 GLCCI1 ATF2 EIF2AK4 FKBP1A SRSF1 PIAS1
TRAPPC9 ELMOD1 ENSG00000285854 NDUFB3 RNF13 ZNF281 PURA NPHP4 GNPAT IREB2 UBE2Q2 PARVA S100B NSF FGF2 CPD GAP43 BNC2 CYBB CDH13 JAZF1 MINDY2 CDK19 WIPI2 ENG
RRAGD RPS6KA3 SHOC2 PPA1 CLDN1 EIF4G2 SLBP SLC1A3 ARPC3 ICA1L UBQLN2 TARDBP CTTNBP2NL FAF1 APBA1 PHC3 SEMA3C CCND2 JAM2 FRMD6 KIF11 SUCLG1 CDS1 PHACTR1 VAMP1
MRTFA RNF25 ANK2 CTDSPL2 PTK2B CPS1 TRPC3 ZWILCH EPOP RNF214 BZW2 RBM15B STK3 BMERB1 ENSG00000290315 HDAC4 PTPN4 ENSG00000283515 GMEB2 RASA3 ITFG1 MICU3 FAT4 GREB1L DLGAP2
CGNL1 FNIP1 TASOR DZIP3 PRKAG2 RNF11 RPRD2 HERC1 PEX19 TRAPPC8 PPFIBP1 ENSG00000286001 ROBO2 ATRIP SLC5A3 B3GNT2 GLYR1 LCA5 PINK1 DMXL2 CCNL2 GUCY1B1 INPP1 ZFR RAB30
ECPAS DICER1 MAGEE1 HSPA1B USP47 CPNE8 NCEH1 MACO1 ENSG00000258677 PTPRB ELOVL5 PHF21A DOP1B DHX36 SALL1 CAMK2D CMC2 VIM PRKAR1B STXBP5L FSTL1 RIMS1 LRP11 CALB2 NIPAL3
PEX5 NARF XRN1 MYO5A NDEL1 SMARCA2 ENSG00000280893 WASF3 GTF2F2 RABGGTA ATG2B FASTKD1 RAB5A PAK2 CORO2B

Targets supported by HITS-CLIP, PAR-CLIP (254):
ABCC1, ACTN4, ACTR1A, ADGRA3, ADNP, AFDN, AFTPH, AGAP1, AMMECR1L, ANKH, ANXA6, ANXA7, APLP1, APPBP2, ARF6, ARHGAP35, ARHGEF12, ARID1B, ASPH, ATP11A, ATXN7L3, BAHD1, BLTP2, BPTF, BRD7,
C1orf198, CALU, CAPN2, CBX5, CCAR2, CCDC186, CD44, CEP170, CHD5, CHD9, CHUK, CKAP5, CLIP1, CLIP2, CLMN, COL12A1, CREBRF, CSDE1, CSNK1A1, CTCF, CTIF, CTNNB1, CUL4A, DAG1, DAZAP1,
DCAF15, DDI2, DDX6, DNAJC11, DNAL1, DNM2, DOCK10, DR1, DSG2, DSP, DST, DUSP6, DYNC1H1, EDC4, EDEM3, EHMT2, EIF4A2, ENO1, EPRS1, EPS15L1, ERVK3-1, ESYT2, ETV6, FAM120A, FAT1,
FOXJ3, FOXN3, FRS2, FRYL, FZD3, GFPT1, GGNBP2, GNL3, GOLGA4, GOLIM4, GPRC5B, GTF2H1, GTF3C1, H4C4, HECTD4, HEG1, HMGB2, HNRNPA2B1, HP1BP3, HSP90AA1, HSPA4, HSPA8, HSPA9, HUWE1, IMMT,
INSR, IQGAP1, ITGB4, ITPRID2, ITSN2, KANSL2, KDM3B, KIDINS220, KIF1B, KIF20A, KIF3B, KIF5B, KITLG, KMT2D, LARP1, LDHB, LUC7L2, MAD1L1, MAP1B, MAP4K4, MAP7D1, MAPK1IP1L, MAT2B, MAZ, MCM7,
MDN1, MED13, MED13L, METTL16, MFHAS1, MGA, MKLN1, MT-CYB, MTF2, MTUS1, MYH10, MYH14, MYH9, NASP, NCAPD2, NOM1, NRIP1, NSUN3, NUAK1, NUCKS1, NUFIP2, NUP153, OS9, OTUD5, PABPC4,
PAFAH1B1, PALS1, PANK3, PANX1, PCBP1, PCNX1, PFAS, PHF1, PHF20, PHLPP1, PIK3CB, PJA1, PKM, PKN2, POM121C, PPP1R12A, PRKDC, PRPF8, PRRC2C, PSMD12, PTPMT1, PUM1, PUM2, PUS7, PWWP3A,
RAB14, RAB18, RAD21, RBM39, RBSN, RC3H2, RNF111, RO60, RPLP1, RPN2, SAMD4B, SEC24A, SET, SF1, SH3GL1, SIPA1L1, SLMAP, SMC2, SMG7, SNW1, SOCS7, SON, SP4, SPATA13, SPTAN1,
SPTBN1, SRC, SREK1, SRSF10, SRSF2, STAT1, STIM1, STRN4, SYT1, TAF1, TAOK1, TASOR2, TCF7L2, TCOF1, TCTN3, TFDP2, TKT, TMEM214, TMEM64, TOMM40, TRIM28, TRIO, TSPYL2, TSR1, TUT4,
UBAP2L, UBFD1, UBN2, UBQLN1, UBR4, UBXN6, UBXN7, UCK2, UHMK1, UQCRHL, USP1, USP24, USP5, WDFY3, WDR44, WNK1, WTAP, XPO4, YOD1, ZBTB20, ZBTB34, ZC3H7B, ZCCHC9, ZFHX3, ZFP36,
ZFP36L2, ZMYM2, ZNF207, ZXDC

Targets supported by Luciferase Reporter Assay, PAR-CLIP (1):
HMGA2

Targets supported by PAR-CLIP (2184):
GPAA1, LUZP1, H2AX, STK35, TMX2, ZNF629, YARS1, PPP2R2A, LONP1, COG2, CAPRIN1, C6orf132, ANAPC1, UNC119B, TCF7, FOSL2, ASH1L, ARRDC3, ACTB, PMS1, BLM, NUP50, CMIP, RPL19, GPATCH2L,
TOMM6, CASC3, NFIC, EPHA2, MRPL3, AGRN, IWS1, CCNF, PGRMC2, CEP250, CRKL, PPP2CA, MKNK2, TIAM1, CLIC1, ULBP3, ILF2, MBNL1, AQR, UBXN2A, WBP11, KLF5, PPP1R12C, DUS1L, EIF5B,
ARID5B, MAP3K9, NR1H2, P4HB, NACC2, SLC9D1, GET4, WDR74, ZMYND8, EP300, MEN1, WWC1, PLIN1, CLPX, DNAAF5, FBXL19, ZFP64, ASXL1, PBX2, RAB5C, KCTD20, FBXO27, PRKCSH, LIG1, SLC25A20,
SLC6A17, CES2, SPEN, AKAP12, CENPI, DNAAF3, GPATCH8, DHX16, NELFA, ABL1, TRIR, WDFY1, PTK7, DNAAF2, PSMC3, CHRNB1, IP6K1, CAPNS1, STAU2, DOT1L, LRFN1, DNASE2, UTP3, EZR, HNRNPAB,
DHRS3, PIP5K1C, FBXO45, COG8, NFKBIA, TNPO2, MSI1, ACTN1, PRKCZ, WBP1L, FES, CHD3, CDCA8, INIP, CAND1, NBR1, MEF2D, UBA6, RPL26, NDUFV1, INTS10, PSMF1, ERGIC3, DKK1, WDR26,
MRPL37, CORO1C, GSE1, MAML1, TSEN54, RAB11FIP2, TNRC18, EXOSC7, TAOK3, RPS20, WDR35, CCNG1, LDLR, GIGYF2, ZBTB1, MYOF, NGDN, TACO1, ZNF638, HCFC1, HINT3, ARHGAP29, RPL35, FEM1B, HNRNPK,
MT-ND5, SNRK, RAB2A, COPZ1, MXI1, BTF3, ARK2N, BOD1, ATL3, CD2AP, AKAP10, MSN, MAP3K14, SRM, BANP, KIF2C, NELFCD, KANK2, MST1R, TUBB6, NPW, LSR, ATG4D, GOT2, RPS4X,
COX14, ARID1A, NDUFA8, CDC20, ERCC6L, PCYT1A, BAIAP2, H2BC14, ONECUT3, DYRK1A, ATP6V1H, NOA1, PPP1R26, MIEF1, PSMC6, ZNF195, CKB, MTDH, PPP1R9B, TOMM5, WDR47, SMG1, CPSF3, TFIP11, TSC22D4,
RHOA, RBM33, SLC35A2, TPRG1L, DNAJB4, GTPBP6, MLF2, PPP1R10, MID1, CTSB, AATF, MIF4GD, RARS2, PPP6R3, MAF1, DCBLD2, FBXO7, ADD1, RPS6KA1, CCDC88A, POLR2D, H2AZ2, PLEKHG2, NECTIN2, ALS2,
ATG2A, MAPRE1, H3C14, ARHGAP10, XAB2, SUZ12, MON1B, CCNG2, SLC27A4, PLEKHH3, TPM4, IFI30, SMARCA4, PSMB1, EIF4E, MKRN1, STMN1, GMFB, CCDC85B, SSH1, DYNLL1, ADH5, KAT5, EPC1, MEAF6,
DYNLL2, CBX1, MBTPS1, SUSD6, ARHGEF5, SIPA1L3, GALNT10, BAZ1A, LATS1, EGFR, ZNF646, MKI67, ZBTB7B, YKT6, ALG3, FOXA3, NOLC1, SLC25A23, PSTPIP2, RFC5, EID1, SWI5, ATXN1L, NINJ1, LIPT1,
AKAP13, USP25, G6PD, SEC24C, CBLL1, EVI5, DLST, PELP1, PPP2R5D, BSG, SRCAP, RUNX3, RFFL, SELENOT, SQSTM1, OBI1, ZC3H3, CAV1, RPL3, JMJD4, KIF18B, ARFGEF1, SFN, SIRPA, SUPT6H,
ARL6IP1, POU2F1, GTF2E1, SEC24D, ABT1, TFE3, JMJD6, ADRM1, STK36, ARHGDIA, TRIM44, NLN, PITPNM1, RABEP1, MRPS21, RNGTT, SEMA3F, LIN7C, FLNB, TMEM63B, GIPC1, SAMM50, ZBTB5, STK4, CUX1,
ENSG00000254692, HMGCR, ENSG00000270299, TUBGCP2, BAZ2A, ZC3H10, IP6K2, SRRT, NTMT1, TTF2, EEIG2, DIDO1, RPL37A, CHTF8, MIMS1, KIF22, ZNF579, ENTR1, UQCRC1, CCDC6, TUFM, GART, DESI2, AGO3, BOP1,
UCK1, NIF3L1, PDCL3, KDELR1, VCP, MYO19, HTATSF1, NR2C2AP, SPINDOC, PSMD6, UBE4A, CBL, GUK1, SNRNP200, PLS3, AP1G1, TNFRSF10B, ANKRD52, OAF, STMN3, LIMA1, YJU2, POLR2A, ATP13A3, GNA13,
MARCHF5, KREMEN1, HNRNPC, GNL2, BRPF1, GAK, SRSF6, PPID, RRM2, SLC38A2, SAP18, ESRP2, RNF44, CRK, JADE1, HNRNPU, ZFP36L1, TRIP4, ZNF862, POLR3C, SOX12, NUDT12, COL9A3, CCDC47, ILK,
FEN1, TEAD1, GANAB, GLIS2, BRD3, IER3, CACYBP, PTBP1, BIRC6, USP38, SPATS2, KPNA3, SLC39A7, PHB1, TIPRL, RBPJ, TLR9, TBC1D16, CASKIN2, L1CAM, ARL2BP, ZDHHC7, UBIAD1, IER2, DNMT3A,
PCNA, CTBP1, TBC1D13, ZYX, CSNK1G1, RNF34, TUBB, PSMB2, RBM19, XPO1, BTG2, ARAP1, TOP1MT, SCAP, RBM25, U2AF2, PHAX, RHBDF2, UBE2D2, SEL1L3, PHYH, CTPS1, DLG5, KPNB1, IER3IP1,
CEP170B, PSMD8, RSL1D1, TRMT1, SMG5, ANAPC5, RTF2, JCAD, PARP1, H2BC17, WNK2, DNAJC9, PLP2, RGP1, IRF3, VCL, GOLM1, MIDEAS, MYCBP2, AREG, LOC112694756, HECTD1, ALDH1A3, ITPRIPL1, TRIM36,
GGPS1, C3orf52, FAM53B, ZNF160, RAB3IL1, SMARCB1, IMP4, MGAT4B, CLASRP, MRTFB, SERPINE2, ENY2, VMP1, EIF5, RBM22, ATP6V1C1, PIGT, RPL23, TMEM185B, PER1, CDR2L, ABHD4, LASP1, ARNT, CHCHD1,
TPM3, HMMR, SP1, HDGF, ABTB1, TRMT112, OSR1, SH3BP5L, QSER1, LIMD1, SRP68, UTP20, OSBP, RPLP2, NCS1, ELK3, GPN2, PDLIM7, CD151, MICA, RFC4, GRPEL1, MSH6, VWDE, NOP56,
THUMPD3, HMGA1, SDCCAG8, ASCC2, AMOTL2, POLG, RNPEP, DRC4, TRIM13, ACO2, PPP1R13L, ZNF80, PCID2, ID2, SHMT2, SRPRA, FBXO41, CEP350, TAGLN2, APEX1, ANKRD13C, GEMIN4, TTF1, BYSL, MED15,
DHX38, FSD1, SEC61A1, EBF4, BLTP1, SNU13, SPTBN2, DPF2, RABEPK, HIP1, CTNNA1, USP11, DNAJC3, SETD1A, POLQ, G2E3, RNH1, FASTKD5, FTSJ1, THOP1, TPX2, DDX42, FRAS1, TSPYL1, CUL4B,
RSAD1, TCHP, FOXK2, RXRA, MGRN1, RDH13, AP5B1, TBCB, PTPA, TWNK, ANO6, PLK1, PTPN3, TAF8, CALM1, SMC1A, RANBP10, PRMT1, ZIC2, TAF13, ZNF367, THOC1, CFAP97, FAM168B, SLC35E1,
FARSA, TAPBP, LEO1, GSK3B, JMY, SLC20A1, ADNP2, DHX37, TCF3, ZNF707, EIF4A1, APH1A, NFKB1, KDM2A, CCDC3, NDRG1, TTC3, CHD6, FAM168A, TAB2, CLK1, FBXW2, HDGFL2, LARS2, ANKFY1,
RPN1, CEP85, TPR, CDK4, SZT2, EXOC6B, PLCD3, UBL7, ZNF516, DOHH, ING5, PHF19, COPRS, RNF10, MORF4L2, PRRC2A, RBM12, EFTUD2, ZNF480, FBXO30, SMPD1, NENF, ZNF830, GZF1, RECQL4,
PSMB4, TBK1, PLEKHG4B, VPS18, SMARCA5, RGMA, CHD8, TSPAN5, SDC1, DCTN2, NFE2L1, HNRNPUL1, YME1L1, SNX27, CAPN15, COASY, TMC6, OTUD4, ZBTB43, EIF3G, CRAMP1, FKBP4, ADRA2A, TBC1D8B, ANXA4,
TTYH3, HSPBP1, MT-ND3, RANBP1, STX3, ZNF25, TTC4, CSNK1D, UBE2M, FUOM, PDIA4, GNPDA1, ZBTB11, ILRUN, ZNF275, ZNF142, TADA2B, PDLIM5, USP13, ZNFX1, CHAF1A, CLTC, CLPTM1, MAN2B2, MTCL1,
SRGAP3, CMBL, CIC, ZNF875, BCL2L12, SPECC1L, CCT5, ITGB1, TRMT2A, INTS1, PHF23, FHL2, ATP5F1B, LETM1, CNOT12, ZPR1, TBCC, UNC45A, MT-ND1, SRRM2, BST2, PBDC1, SRGAP1, SNRPA1, CCT4,
NUP98, RBP7, CKAP4, ANKHD1-EIF4EBP3, PTK2, VDAC1, BCL2L1, TERF2, NSFL1C, CDK1, SLC2A1, RUVBL1, TNRC6A, FRMD8, CWC15, ACVR1, B4GALT3, ZKSCAN5, RIOK1, GID8, SIX5, CHMP4C, CNOT6, ZBED6, UBA1,
RPL24, NR2F2, ZCCHC24, TEAD4, NBL1, DCTN4, PSMB3, PURB, TICAM1, SYMPK, ZC3H4, SRFBP1, GJB3, CACTIN, PSPN, ASB7, BCL9, SYDE1, PLAGL2, GAPDH, BEGAIN, ADAM19, TCERG1, TIMELESS, TMEM127,
PDE12, HMGXB4, PADI2, RPS6, PCTP, ABHD14B, SERTAD2, KPNA6, CFL1, ERP29, CAMSAP1, PRKX, DNAJA1, THBS1, ANXA2, TBR1, MRPS35, BCORL1, MLKL, ACAP3, ADAM10, KLHL28, TIMM50, PLK2, GON4L,
QTMAN, DEF8, CSTF3, BUB3, VARS1, TUBB4B, ZNF251, DNAJB12, IPPK, ZNF384, ABCF2, FHOD1, SMTN, SNIP1, FLII, KNSTRN, RIOK2, MRPS18B, HMOX2, TUBGCP3, FCF1, RCC2, F2RL1, DMTF1, MYO1C,
EGR3, EIF4H, MT-CO3, DCP1A, STAU1, NXF1, SMIM35, ALDH9A1, C14orf119, JADE2, MKRN2, HEYL, SNRPD2, MZT1, RFWD3, ABCB10, KLHL18, ASXL2, TPD52, ZMYM3, ORC1, CCNT2, PPP1R37, EIF3B, CTPS2,
HDAC5, PIM3, RHOC, TXNL1, IRF1, NR2C2, CBFB, ARHGEF18, SEPTIN5, ANP32A, ZSCAN25, OGA, CBX6, RSRC2, DSTYK, PTPRF, ZFHX4, SETDB1, RPAP1, TACC3, ECE1, TSPAN14, SACK1F, FGFR1, HIRA,
PMPCA, GPR149, CDCA2, ZBTB46, F2R, RCE1, BHLHE40, CINP, HOXB2, MRPS34, BEND7, TRIB1, MTOR, CTSL, PLEKHG1, EEA1, HIPK2, COL18A1, PDZD8, KMT2A, ST14, FEM1A, URI1, CSRNP1, RBM26,
TMBIM6, ENSG00000260272, ZC3H13, RPTOR, LSM2, DNAJC2, ARMC6, LANCL1, EIF3C, ZC3H14, MLLT1, NUDT18, ENSG00000284292, PITPNM2, SDAD1, SPEG, NIPSNAP1, SUGP2, LAMB3, NR4A2, TRIM26, SCYL3, AMH, TPI1, TOR1AIP2,
PTPRS, CYB5D1, CDK5RAP1, SSR2, POFUT3, CEP85L, SHC1, TMED2, PRX, TNFAIP3, ANXA11, HSD17B10, ZNF503, LOC114841035, CNPY3, TAF3, HNRNPM, DNAJC14, MAU2, PPP4R2, SMURF2, TRAF7, CCNT1, PSD4, FTSJ3,
TEAD3, RBMX2, ZNF562, FBXL6, PTPN9, LTBP3, GJC1, ABTB2, MIDN, TAF5L, CTDP1, LRRC49, KPNA4, ESD, GALNT1, GTF3C4, SPTY2D1, EIF4E2, KDM5C, BLMH, DAXX, LMTK2, TRIP6, PTGFRN, KHDC4,
SLC7A6, INCENP, NUMBL, UBE2R2, DAB2IP, UNK, GEM, KIAA1217, PALM2AKAP2, ASAP1, SARS1, PRR12, PPHLN1, MYO9B, ANKRD11, NACC1, KATNA1, CLEC2D, WDR37, LSM8, MOSPD1, RPL4, SYAP1, HSD3B7, C2CD2,
NUP88, PATJ, BSDC1, MED24, CDK12, H3C10, EAF1, GSN, COL6A2, FBRS, SLC39A1, KLF3, RTN4, LLGL1, ATF6, NHSL3, KLF10, RNF20, ISCU, MAP4K2, CPSF1, EXT2, ZNF3, BRD1, MS4A4A,
FNBP1, AKAP1, HS6ST1, PRKCA, DYNC1LI2, ZFAND3, PRPS1, DIMT1, SIK3, CHAC1, SLK, H4C1, NHSL1, FAM171A2, DHX34, PPP1R15A, CCND1, THUMPD1, SHANK3, CPLANE2, LRPAP1, PPP6R2, SEMA4C, NDUFAF6, UBE2Z,
ARRDC1, DCUN1D3, ATF1, PPFIA1, POGK, WDR6, TRIM23, CAVIN1, POFUT2, LAMC1, SPAG9, ALYREF, ATP5F1C, CCNJ, VRK3, ZNF544, GATAD2B, ABCF1, TRIM41, CDC16, TTC7A, MCM3, E2F2, ZSWIM8, GRK2,
COL11A2, CLUH, CHMP4B, SLX4, CPSF6, IRAK1, RALGAPB, RBM23, XTBD1, CBX4, LCORL, VAMP4, SCARB1, SPMIP1, ANKLE2, GPI, NR1D1, FLNC, UMPS, DNMT1, RNF145, PA2G4, TSC22D2, UXT, DNTTIP2,
CDCA5, FASN, TMEM179B, RMND5A, PKN3, ANKRD17, KDM4A, KDM6B, SMCR8, TALDO1, FURIN, AHNAK, NUDC, MT-ND6, BACH1, SLC12A8, PHLDB2, TIRAP, TRAK1, PLCXD2, KCNJ12, CREBZF, ZNF469, PRRT1, RXRB,
CIT, ATF4, STARD7, ZFPL1, FSCN1, CDCP1, SBNO2, RBM4, HELZ2, KLF7, TNF, ST3GAL2, PRSS8, JADE3, RAB11FIP1, PDCL, MACF1, CLDND1, RPS6KB1, SEPTIN2, SLC25A37, SCAMP4, FBN1, PTPRK, SUPT16H,
SYNCRIP, OAZ1, LTBP4, SATB2, HYOU1, KCTD10, AHCY, RAB35, HSPD1, SFPQ, TLL2, ZSCAN20, F3, EHD1, TFRC, ADCK2, CAPZB, NUCLEOLIN, SRP19, TRAP1, SULT1A1, NFKBIB, AKT1S1, CEP192, SSU72,
AREL1, ITGA3, BZW1, NKIRAS2, DDX10, HNRNPF, CDK2, PTPRU, LIF, TOP1, NUMA1, MRPS23, SFXN3, FARP2, ZBTB41, CWC22, PIEZO1, QRICH1, NSD2, B4GALT1, RNF187, ELFN2, EPCAM, KLC4, TRAPPC1,
RBM15, AGBL2, HR, GPRC5A, SIRT1, UQCRC2, CC2D2A, PARP2, SEC11A, CACNB1, ASB1, SLC7A5, ALG11, STAT3, COLGALT1, EIF3D, ZBTB7A, MNT, PABPN1, BMS1, MPHOSPH10, EIF2S3B, DNMBP, PSMB10, ARRB2,
MINDY3, NR6A1, NOC2L, SIPA1, DCAF7, CBX8, CTNNAL1, UNG, MATCAP2, ATP2B4, PDRG1, ZNF609, LAD1, CHD2, ERCC6L2, NPC1L1, WDR81, TARS2, SETD5, ATP1A3, FIGNL1, VPS35, HAX1, NKAP, MARK4,
DIXDC1, EHBP1L1, BUB1B, REST, MIA2, ADGRL1, ZNF484, ZNF317, NACA, CALCOCO1, CLCC1, LSM5, TRIB3, PLPP3, ANKZF1, HINFP, ZNF611, ACOT7, GPR161, SLC41A1, ZDHHC3, STAG2, YTHDC1, PHF8, ZNF212,
TRRAP, THOC5, CFL2, KIF24, EPPK1, ZBTB38, DHX8, CDV3, DEF6, CDH3, WDR76, PRKD3, MCM5, PSME3IP1, VCAN, UTP15, FBXL18, NIPA2, VAT1, BRK1, PODXL, POLDIP3, PRPF3, BCAP29, PLEKHM2,
EPS8, EXOG, PLEKHB2, SLC16A1, DNMT3B, MOB1A, COPS2, ATAD2, CDC42BPB, IRS1, ERC1, CHST7, COL9A2, FOS, MEX3C, WWP2, CAPG, C9orf78, DTL, MROH1, PRCC, FBXO10, FAM193A, CDT1, UBE2Q1,
RPUSD4, SF3A1, NRBP2, PPP4R3A, LRRC59, HSDL1, CAD, HSD17B12, NUSAP1, AMBRA1, DBNDD1, RNF216, CLSTN1, COX10, MDFI, PPRC1, ANKRD13B, URGCP, BICDL1, RAI1, PAN3, HOXA1, GOLGA2, CHEK2, NCK2,
CNNM2, TOX4, SYNJ2, GAB2, NECTIN3, GOSR1, DDX49, STT3A, ZNF490, ZSWIM6, TBC1D8, IFIT5, MFN2, DAB1, MTRNR2L3, NEURL4, EPHB4, SF3A2, SGMS1, BIN1, PRPF6, PAPOLA, SMARCAL1, TICRR, NAA35,
NIBAN2, ATG9A, TPRN, ARCN1, CLCN5, CTDNEP1, ZBTB10, POLR1G, SCAMP2, EGR1, ODF2, LHX4, NOL6, ARHGEF2, STOML2, SORBS3, SNX6, HSP90AB1, TRIP10, SLC25A5, ADPRS, PRPF4, CEBPG, AEN, IARS1,
ARFGAP2, GNA11, NFKB2, ABR, HNRNPH1, UBC, PPP1R15B, SP3, TRIM27, RUBCN, HMGN3, WASHC2A, ESPL1, GTF2F1, ZNF496, ARMC5, WDR83, PRDX4, CREM, QARS1, HOXA9, EMB, PMAIP1, BICRA, TTI1,
PTGR1, ELOA, COA7, LRFN3, ARHGAP39, KHDRBS1, JPT1, CCDC86, SRRM1, ZBED4, CNPY2, MIS12, RBBP6, ASMTL, NEDD9, HSPA5, AARS1, ADAR, SH3KBP1, MDM2, NAGK, KIF15, LGALSL, MRRF, MXD1,
UPF2, TMX1, YPEL5, ZNF428, MRPS12, CCDC88C, RRM1, CDH1, WDR36, RIMS3, PRRC2B, E2F7, CNOT11, ESRP1, TTBK2, NUDCD1, HDLBP, PDPR, SHPRH, ARL1, PPAN-P2RY11, SF3B2, MARK2, BTBD7, JAK1,
PSMD3, POLR1B, DIAPH1, CAPN1, EAPP, MBP, MCM4, H3C12, GALK2, RNMT, ZFP91, TAMALIN, ETS1, SSH2, TMF1, SLC29A2, WDR45B, FYTTD1, FBXW7, GNAS, DUSP3, PKNOX1, DLG3, SQOR, PSMD7,
NUP210, CARS1, BBC3, MICALL1, PPP2R1A, IMPDH2, PSMC4, AP3D1, MAPK8IP3, LCMT1, EXTL3, RALGAPA1, STRN3, GPALPP1, PAWR, ACIN1, RAF1, AP2B1, PPP1R7, RGS16, NR2F1, MFAP1, PAK6, SLC4A7, DLL1,
HELLS, PLCB3, NDC80, SEMA6A, KIAA0513, NIFK, ANKRD40, LRRFIP1, MTMR3, RPL18, LMNB1, INO80, MED12L, FADD, TRIM25, ZNF777, STIM2, MRPL33, NAGA, DCHS1, KRT8, PRDM2, USP22, NARS1, INPP5K,
SCAF1, FBRSL1, STIP1, GSPT1, HK1, USP46, INSIG1, VPS13D, H2BC5, UPF1, TJP1, SEC23IP, EIF3I, DPF1, KLF16, RRP36, C6orf89, TCF20, KRT19, NOL7, UBL4A, KRABD2, PRR3, ZC3H12C, TBC1D2B,
PPP1R18, RNF126, MAP1LC3B, PRPF40A, CREBBP, PROSER1, NAXD, MIIP, MINK1, TARS1, UBE2C, PALLD, TAF7, ASNS, XRN2, MAVS, SLC39A8, ISY1-RAB43, YEATS2, EPN2, NUDT3, STK10, ZBTB40, INPP5E, FAM171A1,
LRP2, YWHAZ, NSMF, NUCB1, CER1, LZTS2, EPB41, POLB, FOSL1, SUFU, C19orf53, RNF217, MAP2K1, ZIC5, EML2, ZNF827, RIPK1, SDC4, SHFL, RMDN3, CENATAC, FUS, DVL1, TNIP2, SERF2,
RREB1, CDKN1A, UTP4, MYC, EFHD2, ZSWIM4, CCDC9, SBF1, NFATC3, LAP3, H3C1, WDR73, NECTIN1, MRPL42, TRIM11, TRAPPC10, FCGBP, UFD1, RTRAF, SRF, RBM48, RANBP2, POLR1A, RRP12, POLE,
LTV1, PUS3, TIMM29, PDE8A, RPL6, STX12, TBCE, LRP3, NAP1L4, ARPP19, CNP, SIX4, ZNF507, ZNF264, RPL8, TOM1L1, SMNDC1, SURF6, SPTLC2, RBBP7, SPATA2, HERC2, MAP2K7, GPN1, TLN1,
SLU7, CYFIP2, ANP32B, RAD23B, SETD1B, CDCA7L, NOCT, EVPL, ITPRIP, RAB11FIP5, GIT1, ETV3, SPINT2, OAS3, HAUS5, SCD5, DOCK7, CLU, NCOA6, TRIM8, AP2A1, TRA2B, UHRF1, SCRN2, SETD7,
ZDHHC2, WRNIP1, NONO, AKR7A2, MAPKAPK5, MRPL51, PPIG, PCYT2, FKBP9, ZXDB, NIBAN1, PSEN1, SRSF4, WRAP53, SLC44A1, NBN, DDX21, SLC4A2, EXOC7, PHF13, PPP1CC, POLR3E, RFC1, HNRNPDL, UNC13A,
CACUL1, XRCC5, POLR3A, RNF115, ZMIZ1, KIF4A, RTL10, ODC1, STK38, EIF4B, KMT5B, SREBF1, TMOD3, SERINC3, GPATCH1, MCM10, CCT3, STOX2, ATXN2L, CD2BP2, ZKSCAN1, POLE3, LCLAT1, MRPL10, CNOT3,
SRPK1, ZCCHC14, ULK4, ARID2, ABHD6, PACSIN2, ZWINT, EIF2B5, CBLC, PNPLA6, SMG6, TMTC3, SHKBP1, CHERP, ADGRE5, TES, RHOB, PLEC, EIF4G1, RPS11, PATL1, IRGQ, CDK5RAP2, NME4, RNF19B,
KIF7, TOMM40L, DNPEP, GRB10, LMAN1, B4GALNT1, DDX56, RGS3, AHSA1, NAA30, BOD1L1, AFG2B, LRRC23, SCD, RHOD, SSRP1, HNRNPL, EIF4A3, SDR39U1, NCK1, PDCD2L, UBR2, WBP2, DCAF6, CDC50A,
UTP18, HSP90B1, DNAJB6, SF3B3, C1orf52, NR3C1, GLE1, MTPN, HYLS1, COA8, CDC123, BICD2, HS2ST1, DDX54, GTF3C3, SELENOW, ABHD14A, LIMK1, H2AC6, ATP1A1, HYCC2, DMPK, ELAVL1, G3BP1, AVL9,
MARS1, RAB11A, ACTG1, PPP6R1, TFB2M, SCAF8, SF3B4, MARCHF7, SLC25A6, KAT6B, EXOSC9, USP7, ZNF518B, PDAP1, UBP1, CDK17, SFSWAP, DDX23, GBF1, ZCCHC8, CRACR2A, MSL1, AK2, RHOT2, UBAP1,
MOCS3, TET2, SEC16A, STXBP3, YWHAB, LMNB2, SH2D4A, RBFOX2, DERL2, BTG3, ANAPC2, COL6A1, CDC5L, CENPO, KLHL11, IPO5, GGA3, ACVR2B, SLC35E4, UEVLD, SF3A3, RPL38, RBBP4, ZCCHC17, STK24,
ATP2A2, MESD, LCOR, PITX2, ZNF227, PDCD7, CTBP2, OTUB1, BAG6, GDI2, KMT2C, CARHSP1, CCDC77, PLEKHG3, MSANTD2, SF3B1, MAN1A1, HSPA13, KANSL3, SLC16A3, RPRD1A, FZR1, MAP1S, CALR, PRPS2,
ZNF48, RAD54L2, KPNA2, TNRC6C, CHAF1B, ENSG00000198211, TPD52L2, NLRP1, CEMIP2, DPH1, SMAD3, GRWD1, RPL14, SMARCC2, PKP2, USP53, SNRPB, ILF3, FAM114A2, CYREN, EIF3A, API5, EIF2S1, KAT6A, NUP188,
STK40, ZBTB21, ATP6V0E1, TUT1, FLNA, MAP3K3, SDF4, TNKS, CDC25B, RUSC2, RAN, RANGAP1, RPS2, PRPF19, PRPF31, SPINT1, CNN2, WDR82, MCM2, PDXK, ZDHHC18, RBM42, GCN1, MACROH2A1, ZFPM1,
UBE3C, ATRX, IKZF4, TSR2, NOP9, RNF113A, NEBL, GALNT5, SCRIB, SOCS5, NCOA2, CAST, GATA2, GAN, PSMD2, RCC1, RARA, CRCP, SEMA4B, DDR1, CFDP1, CHST3, SEPTIN9, SDCBP, RLIM,
PRKCD, ZBTB4, SIN3A, ATN1, PACS2, CRY2, TACC2, ASB3, SLC8A3, TMCC1, SNX8, CCND3, TNRC6B, FCHO2, XIAP, CPSF7, ARF1, UNKL, KMT2B, HIVEP1, MED25, MAGOH, S100A16, GRB2, SLFN5,
ACVR1B, PPP5C, POLR1E, KYAT1, PKD1, PRKAA1, RAD1, CNOT7, FANCM, TRABD, COA1, TANK, ERF, TLE3, VSIR, UBE2O, ZNF280B, PHAF1, IKBKB, SLC25A22, MFAP3, TMEM177, CNIH1, CTNND1, SERINC1,
SLC12A9, SERTAD3, CHSY1, SYF2, CDC42EP3, ALKBH4, PRC1, ADAP1, CMTM6, ERCC3, VKORC1L1, PFDN1, KRI1, MMS22L, AHDC1, DNAJB1, MDM4, VGF, CHD4, USP8, TCF7L1, SNX19, PEX10, TOB1, ATP13A2,
VASP, DNAAF6, RPS7, H3-3B, CIZ1, CDK6, FUBP1, NOTCH2, UTP11, YWHAH, JRK, SNRNP40, NCOR2, PLIN3, MAFK, SLC44A2, SMARCD1, EPS15, CYTH1, SDR42E1, LATS2, DDX28, SUV39H1, ACP2, CYTH3,
HARS2, SMC3, RPS21, PDCD6, ZRANB1, RAP1GAP2, PHLDA1, MAST2, UBA2, SEZ6L2, NUP42, NSD1, NUBP1, LPIN1, KLF13, EEF2, PSME4, CCDC117, NAB2, MAEA, SINHCAF, PTMA, CALM2, FBXO31, CSPG4,
TANC1, ZNF318, TFAP4, PDP1, BAZ1B, PHACTR4, GOLGB1, POMK, JUN, OTUB2, GRIN2D, CRACD, PAF1, HGS, PCGF1, SPACA9, MLLT10, BCL2L13, XRCC3, JUNB, CUL7, SCYL2, ASF1B, ZNF385A, LMNA,
ZNF800, ELL, MAP4, DHX30, ARLN, ARL6IP4, SAT1, DNAJC4, RFX1, EXOSC2, PRKAG1, SSX2IP, TMEM185A, ICMT, NRBP1, CREB5, DDX41, PRKACA, FRG1, RNF6, POLR3G, YWHAG, SEMA7A, CALM3, GTF3C5,
NOTCH1, TOPORS, NOL11, ACAP2, KHSRP, URB2, YY1, RAB3B, YLPM1, EEF1D, MECP2, RAB23, PRPF18, BMF, ZNF326, DYNLRB1, NOP2, UBN1, MOB3A, ANKRD9, REEP6, VPS4A, PSPC1, PPP1R9A, APP,
MDH2, BCL9L, FLVCR1, HYPK, TINCR, EMC1, CC2D1A, ZNF623, SPECC1
